PGRMC2
Homo sapiens, miEAA, miRTarBase mature

microRNAs (17):
- hsa-miR-1224-5p
- hsa-miR-6780b-3p
- hsa-miR-6858-5p
- hsa-miR-124-3p
- hsa-miR-526b-5p
- hsa-miR-21-5p
- hsa-miR-3150b-3p
- hsa-miR-6888-5p
- hsa-miR-4780
- hsa-miR-1-3p
- hsa-miR-3915
- hsa-miR-4689
- hsa-miR-4784
- hsa-miR-2114-5p
- hsa-miR-155-5p
- hsa-miR-623
- hsa-miR-578
